Organism: Homo sapiens
Source: Harmonizome dataset PFOCR Pathway Figure Associations 2023
Set type: pathway

Genes (8):
SGK3, G6PC1, FOXO1, FES, TSC1, GSK3B, CDC42, TSC2

Set: PMC3169508__F2
An indirect interaction between the Axon Guidance and Insulin Signaling pathways in the network for the comparison between HF and LF diet at t = 0 (Pathway Figure Optical Character Recognition, )
Study: PMC3169508
Link: https://pfocr.wikipathways.org/figures/PMC3169508__F2.html
